Disease: chronic granulomatous disease
Species: Homo sapiens
Database: GenCC gene-disease validity submissions
Identifier: MONDO:0018305

Genes (6):
- CYBA (cytochrome b-245 alpha chain): supportive (autosomal recessive, Orphanet) PMID:22876374
- CYBB (cytochrome b-245 beta chain): supportive (autosomal recessive, Orphanet) PMID:22876374
- CYBC1 (cytochrome b-245 chaperone 1): supportive (autosomal recessive, Orphanet) PMID:30361506
- NCF1 (neutrophil cytosolic factor 1): supportive (autosomal recessive, Orphanet) PMID:22876374
- NCF2 (neutrophil cytosolic factor 2): supportive (autosomal recessive, Orphanet) PMID:22876374
- NCF4 (neutrophil cytosolic factor 4): supportive (autosomal recessive, Orphanet) PMID:22876374
